Organism: Homo sapiens
Source: HumanCyc, ConsensusPathDB

Genes (12):
NME1, NME1-NME2, NME2, NME2P1, NME3, NME4, NME5, NME6, NME7, RRM1, RRM2, RRM2B

Pathway: guanosine deoxyribonucleotides de novo biosynthesis
